# luteolin

Organism: Homo sapiens
Source: DSigDB
Evidence: PubChem bioassay activity

Targets (32):
- ALDH1A1 (aldehyde dehydrogenase 1 family member A1): Potency 8.9125 uM; Potency 19.9526 uM
- ALOX15 (arachidonate 15-lipoxygenase): Potency 1.5849 uM; Potency 2.5119 uM
- ALPI (alkaline phosphatase, intestinal)
- BAZ2B (bromodomain adjacent to zinc finger domain 2B): Potency 79.4328 uM
- BLM (BLM RecQ like helicase): Potency 3.8273 uM; Potency 35.4813 uM
- CBR3 (carbonyl reductase 3)
- CFTR (CF transmembrane conductance regulator): AC50_uM 29.27 uM
- CLK3 (CDC like kinase 3)
- CSNK1G2 (casein kinase 1 gamma 2)
- CYP1A2 (cytochrome P450 family 1 subfamily A member 2)
- CYP3A4 (cytochrome P450 family 3 subfamily A member 4): Potency 15.8489 uM
- DRD3 (dopamine receptor D3)
- EHMT2 (euchromatic histone lysine methyltransferase 2): Potency 10.0 uM
- FEN1 (flap structure-specific endonuclease 1): Potency 11.2202 uM
- GAA (alpha glucosidase): Potency 25.1189 uM
- GSK3B (glycogen synthase kinase 3 beta): EC50_uM 3.812 uM
- GSTO1 (glutathione S-transferase omega 1)
- HPGD (15-hydroxyprostaglandin dehydrogenase): Potency 11.2202 uM
- MAPT (microtubule associated protein tau): Potency 12.5893 uM
- MCL1 (MCL1 apoptosis regulator, BCL2 family member)
- PAFAH1B2 (platelet activating factor acetylhydrolase 1b catalytic subunit 2)
- PAFAH1B3 (platelet activating factor acetylhydrolase 1b catalytic subunit 3)
- PIM2 (Pim-2 proto-oncogene, serine/threonine kinase)
- POLB (DNA polymerase beta): Potency 7.0795 uM
- POLH (DNA polymerase eta): Potency 3.1623 uM
- POLI (DNA polymerase iota): Potency 3.9811 uM
- POLK (DNA polymerase kappa): Potency 0.2668 uM; Potency 0.8913 uM; Potency 1.5003 uM; Potency 6.3096 uM
- PSIP1 (PC4 and SRSF1 interacting protein 1): IC50 1.059 uM
- SMN2 (survival of motor neuron 2, centromeric): Potency 8.9125 uM
- STK16 (serine/threonine kinase 16)
- TRA (T cell receptor alpha locus)
- WRN (WRN RecQ like helicase): Potency 3.0402 uM; Potency 10.0 uM
